# Lymphoid progenitor cell, Embryonic brain

Organism: Mus musculus
Source: CellMarker 2.0
Tissue: Embryonic brain
Condition: normal

Marker genes (1):
- Ccr9 (C-C motif chemokine receptor 9): experiment (PMID 34197725)

Cell Ontology: CL:0000838
Papers: De novo generation of macrophage from placenta-derived hemogenic endothelium. Developmental cell 2021 (PMID 34197725)
